mitochondrial nucleoid
Caenorhabditis elegans, Gene Ontology annotations

The region of a mitochondrion to which the DNA is confined.

Identifier: GO:0042645
Parent terms: is a nucleoid; is a intracellular membraneless organelle; part of mitochondrial matrix
Aspect: cellular component
Evidence codes: IBA biological aspect of ancestor; IDA direct assay; IEA electronic annotation

Genes annotated directly (4):
- mtss-1 (Single-stranded DNA-binding protein, mitochondrial): is active in, IBA | located in, IEA
- hmg-5 (HMG box-containing protein 5): located in, IDA PMID:21258070; IEA
- atad-3 (ATPase family AAA domain-containing protein 3): located in, IEA
- tag-307 (ApaG domain-containing protein): is active in, IBA
